# lauric acid metabolic process

Organism: Rattus norvegicus
Source: Gene Ontology annotations
Aspect: biological process
Evidence codes: IBA biological aspect of ancestor; IDA direct assay

The chemical reactions and pathways involving lauric acid, a fatty acid with the formula CH3(CH2)10COOH. Derived from vegetable sources.

Genes annotated directly (5):
- Cyp4a8 (cytochrome P450, family 4, subfamily a, polypeptide 8): involved in, IDA PMID:10362749; IDA PMID:15618658; IBA
- Cyp4a3 (cytochrome P450, family 4, subfamily a, polypeptide 3): involved in, IDA PMID:10362749; IBA
- Cyp4a2 (cytochrome P450, family 4, subfamily a, polypeptide 2): involved in, IDA PMID:10362749; IBA
- Cyp4a1 (cytochrome P450, family 4, subfamily a, polypeptide 1): involved in, IDA PMID:10362749; IBA
- Cyp4a2l1 (cytochrome P450, family 4, subfamily a, polypeptide 2 like 1): involved in, IDA PMID:10362749; IBA

Identifier: GO:0048252
Synonyms: lauric acid metabolism; n-dodecanoic acid metabolic process; n-dodecanoic acid metabolism
Parent terms: is a medium-chain fatty acid metabolic process
